Infant Acute Biphenotypic Leukemia
Homo sapiens, DisGeNET, all sources

UMLS: C4288893
Class: Neoplastic Process

Score below 0.1, mostly text-mined (10):
KMT2A, ABL1, CDKN2B, MTTP, NUP98, MLLT10, MRPL28, SUB1, NXT1, H3P9
